# Lung V2 (HLCA)-ann Level 3-SM Activated Stress Response

Organism: Homo sapiens
Source: Enrichr library Azimuth 2023
Set type: marker genes of a cell type
Resource: https://azimuth.hubmapconsortium.org/

Genes (9):
- FLNA (filamin A)
- GPX3 (glutathione peroxidase 3)
- HES4 (hes family bHLH transcription factor 4)
- KANK2 (KN motif and ankyrin repeat domains 2)
- LBH (LBH regulator of Wnt signaling pathway)
- PLAC9 (placenta associated 9)
- PLN (phospholamban)
- SELENOM (selenoprotein M)
- TPM2 (tropomyosin 2)
